Organism: Drosophila melanogaster
Source: FlyBase gene groups

Members (3):
- CG1703 (uncharacterized protein)
- CG9281 (uncharacterized protein)
- CG9330 (uncharacterized protein)

Gene group: Abcf atp-binding cassette transporter subfamily (ABCF)
Identifier: FBgg0000546
Parent terms: subgroup of Atp-binding cassette transporter-like - non-transporting (ABC-NT)
